HP_SUBCORTICAL_WHITE_MATTER_CALCIFICATIONS
Homo sapiens, MSigDB 2026.2.Hs, Human Phenotype Ontology

Subcortical white matter calcifications

Exact source: HP:0007346

Members (8):
- KARS1 (lysyl-tRNA synthetase 1)
- NAA60 (N-alpha-acetyltransferase 60, NatF catalytic subunit)
- ERCC8 (ERCC excision repair 8, CSA ubiquitin ligase complex subunit)
- ERCC6 (ERCC excision repair 6, chromatin remodeling factor)
- RRP12 (ribosomal RNA processing 12 homolog)
- SNORD118 (small nucleolar RNA, C/D box 118)
- ERCC1 (ERCC excision repair 1, endonuclease non-catalytic subunit)
- GINS3 (GINS complex subunit 3)
